Organism: Rattus norvegicus
Source: Reactome, Enrichment Map gene sets
Note: members projected from human orthologs

Genes (29):
Gcg, Glp1r, Gnas, Gnb1, Gnb2, Gnb3, Gnb4, Gnb5, Gng10-ps1, Gng11, Gng12, Gng3, Gng4, Gng5, Gng7, Gng8, Gngt1, Itpr1, Itpr2, Itpr3, Kcnb1, Kcnc2, Kcng2, Kcns3, Prkaca,
Prkacb, Rap1a, Rapgef3, Rapgef4

Pathway: Glucagon-like Peptide-1 (GLP1) regulates insulin secretion
Identifier: 10185363
